Set: Abnormal Amacrine Cell Morphology MP:0005240
Species: Mus musculus
Database: Enrichr library MGI Mammalian Phenotype Level 4 2024
Set type: genes associated with a phenotype
Resource: http://www.informatics.jax.org/

Genes (13):
- Atoh7 (atonal bHLH transcription factor 7)
- Dscam (DS cell adhesion molecule)
- Dscaml1 (DS cell adhesion molecule like 1)
- Fat3 (FAT atypical cadherin 3)
- Lamb2 (laminin, beta 2)
- Lamc3 (laminin gamma 3)
- Megf10 (multiple EGF-like-domains 10)
- Neurod1 (neurogenic differentiation 1)
- Plxna2 (plexin A2)
- Plxna4 (plexin A4)
- Rs1 (retinoschisis (X-linked, juvenile) 1 (human))
- Sema6a (sema domain, transmembrane domain (TM), and cytoplasmic domain, (semaphorin) 6A)
- Stk38 (serine/threonine kinase 38)
